congenital diaphragmatic hernia
Saccharomyces cerevisiae S288C, Alliance of Genome Resources disease annotations

A diaphragm disease characterized by the lack of development of all or part of the diaphragm, which results in an abnormal opening that allows the stomach and intestines to move into the chest cavity and crowd the heart and lungs.

Identifier: DOID:3827
Synonyms: agenesis of hemidiaphragm; Bochdalek hernias; CDH; congenital diaphragmatic defect; congenital diaphragmatic defects; congenital diaphragmatic hernias
Parent terms: is a physical disorder; is a Congenital Abnormalities; is a Diaphragmatic Hernia
Evidence codes: IEA electronic annotation

Associated genes (11):
- SAC6 (fimbrin): implicated via orthology, IEA based on PLS3 (Hsa), Pls3 (Mmu)
- GAT1 (Gat1p): marker via orthology, IEA based on Gata6 (Rno) | implicated via orthology, IEA based on Gata4 (Mmu)
- SOD1 (superoxide dismutase SOD1): marker via orthology, IEA based on Sod1 (Rno)
- ALD3 (aldehyde dehydrogenase (NAD(+)) ALD3): implicated via orthology, IEA based on ALDH1A2 (Hsa)
- CCC2 (Cu(2+)-transporting P-type ATPase CCC2): marker via orthology, IEA based on Atp7a (Rno)
- ALD6 (aldehyde dehydrogenase (NADP(+)) ALD6): implicated via orthology, IEA based on ALDH1A2 (Hsa)
- ALD4 (aldehyde dehydrogenase (NADP(+)) ALD4): implicated via orthology, IEA based on ALDH1A2 (Hsa)
- ALD2 (aldehyde dehydrogenase (NAD(+)) ALD2): implicated via orthology, IEA based on ALDH1A2 (Hsa)
- GZF3 (Gzf3p): implicated via orthology, IEA based on Gata4 (Mmu) | marker via orthology, IEA based on Gata6 (Rno)
- SOD2 (superoxide dismutase SOD2): marker via orthology, IEA based on Sod2 (Rno)
- ALD5 (aldehyde dehydrogenase (NAD(P)(+)) ALD5): implicated via orthology, IEA based on ALDH1A2 (Hsa)
